resistance to chemicals: decreased (sodium hydrogencarbonate)
Saccharomyces cerevisiae S288C, Saccharomyces Genome Database phenotype annotations

Parent terms: is a resistance to chemicals: decreased

Genes whose perturbation gives this phenotype (33):
- ACM1 (Acm1p): null, systematic mutation set, sensitive to sodium bicarbonate relative to wt PMID:35495664
- AIM26 (Aim26p): null, systematic mutation set, very sensitive to sodium bicarbonate relative to wt PMID:35495664
- ASE1 (Ase1p): null, systematic mutation set, sensitive to sodium bicarbonate relative to wt PMID:35495664
- CNB1 (calcineurin regulatory subunit B): null, systematic mutation set, very sensitive to sodium bicarbonate relative to wt PMID:35495664
- DUF1 (Duf1p): null, systematic mutation set, sensitive to sodium bicarbonate relative to wt PMID:35495664
- ECM33 (Ecm33p): null, systematic mutation set, sensitive to sodium bicarbonate relative to wt PMID:35495664
- FAB1 (1-phosphatidylinositol-3-phosphate 5-kinase): null, systematic mutation set, sensitive to sodium bicarbonate relative to wt PMID:35495664
- FYV4 (mitochondrial 37S ribosomal protein mS41 FYV4): null, systematic mutation set, very sensitive to sodium bicarbonate relative to wt PMID:35495664
- GAS1 (1,3-beta-glucanosyltransferase GAS1): null, systematic mutation set, very sensitive to sodium bicarbonate relative to wt PMID:35495664
- JNM1 (Jnm1p): null, systematic mutation set, sensitive to sodium bicarbonate relative to wt PMID:35495664
- KEX2 (kexin KEX2): null, systematic mutation set, very sensitive to sodium bicarbonate relative to wt PMID:35495664
- KRE1 (Kre1p): null, systematic mutation set, sensitive to sodium bicarbonate relative to wt PMID:35495664
- LEM3 (Lem3p): null, systematic mutation set, sensitive to sodium bicarbonate relative to wt PMID:35495664
- MNN10 (alpha-1,6-mannosyltransferase): null, systematic mutation set, sensitive to sodium bicarbonate relative to wt PMID:35495664
- MRX6 (Mrx6p): null, systematic mutation set, very sensitive to sodium bicarbonate relative to wt PMID:35495664
- PCS60 (Pcs60p): null, systematic mutation set, sensitive to sodium bicarbonate relative to wt PMID:35495664
- PEF1 (Pef1p): null, systematic mutation set, sensitive to sodium bicarbonate relative to wt PMID:35495664
- PHO2 (Pho2p): null, systematic mutation set, very sensitive to sodium bicarbonate relative to wt PMID:35495664
- PHO80 (Pho80p): null, systematic mutation set, very sensitive to sodium bicarbonate relative to wt PMID:35495664
- PHO81 (Pho81p): null, systematic mutation set, very sensitive to sodium bicarbonate relative to wt PMID:35495664
- PHO86 (Pho86p): null, systematic mutation set, very sensitive to sodium bicarbonate relative to wt PMID:35495664
- PMT2 (dolichyl-phosphate-mannose-protein mannosyltransferase PMT2): null, systematic mutation set, sensitive to sodium bicarbonate relative to wt PMID:35495664
- PPM1 (leucine carboxy methyltransferase): null, systematic mutation set, very sensitive to sodium bicarbonate relative to wt PMID:35495664
- RPS28B (40S ribosomal protein eS28 RPS28B): null, systematic mutation set, very sensitive to sodium bicarbonate relative to wt PMID:35495664
- RVS161 (amphiphysin-like protein RVS161): null, systematic mutation set, sensitive to sodium bicarbonate relative to wt PMID:35495664
- SLA1 (cytoskeletal protein-binding protein SLA1): null, systematic mutation set, very sensitive to sodium bicarbonate relative to wt PMID:35495664
- SLT2 (mitogen-activated serine/threonine-protein kinase SLT2): null, systematic mutation set, very sensitive to sodium bicarbonate relative to wt PMID:35495664
- SWI4 (SBF complex DNA-binding subunit SWI4): null, systematic mutation set, very sensitive to sodium bicarbonate relative to wt PMID:35495664
- UBR1 (E3 ubiquitin-protein ligase UBR1): null, systematic mutation set, sensitive to sodium bicarbonate relative to wt PMID:35495664
- VPS53 (Vps53p): null, systematic mutation set, sensitive to sodium bicarbonate relative to wt PMID:35495664
- YBL094C: null, systematic mutation set, sensitive to sodium bicarbonate relative to wt PMID:35495664
- YME1 (i-AAA protease YME1): null, systematic mutation set, sensitive to sodium bicarbonate relative to wt PMID:35495664
- YMR031W-A: null, systematic mutation set, very sensitive to sodium bicarbonate relative to wt PMID:35495664
